Phenotype: hemothorax
Species: Mus musculus
Database: Mouse Genome Informatics, Mammalian Phenotype annotations of single-gene genotypes
Description: bleeding into the pleural space
Identifier: MP:0005243
Synonyms: haematothorax; haemothorax; hematothorax
Parent terms: is a internal hemorrhage; is a abnormal pulmonary circulation

Genes whose perturbation gives this phenotype (10):
- Tgfbr1 (transforming growth factor, beta receptor I): Tgfbr1<tm1.1Hcd>/Tgfbr1<+> PMID:24355923
- Atp7a (ATPase, copper transporting, alpha polypeptide): Atp7a<Mo-blo>/Y PMID:1115218; Atp7a<Mo-blo>/Atp7a<+> PMID:1115218
- Cxadr (coxsackie virus and adenovirus receptor): Cxadr<tm1Rwf>/Cxadr<tm1Rwf> PMID:15864812
- Tgfbr2 (transforming growth factor, beta receptor II): Tgfbr2<tm1.1Hcd>/Tgfbr2<+> PMID:24355923
- Lox (lysyl oxidase): Lox<tm1Ikh>/Lox<tm1Ikh> PMID:12473682
- Carm1 (coactivator-associated arginine methyltransferase 1): Carm1<tm1Mtb>/Carm1<tm1Mtb> PMID:35736367; Carm1<m9Bei>/Carm1<m9Bei> PMID:35736367
- Tgfb3 (transforming growth factor, beta 3): Tgfb3<tm1Jhg>/Tgfb3<tm1Jhg> PMID:7493022
- Scg5 (secretogranin V): Scg5<tm1Led>/Scg5<tm1Led> PMID:10089884
- Fbn1 (fibrillin 1): Fbn1<tm1Rmz>/Fbn1<tm1Rmz> PMID:9326947; Fbn1<tm2Rmz>/Fbn1<tm2Rmz> PMID:10097121; Fbn1<tm3Rmz>/Fbn1<tm3Rmz> PMID:16407178; 1 more
- F13a1 (coagulation factor XIII, A1 subunit): F13a1<tm1Gdi>/F13a1<tm1Gdi> PMID:12529747; F13a1<tm1Gdi>/F13a1<tm1Gdi> PMID:12933578
